Organism: Danio rerio
Source: ZFIN single-gene phenotypes, by affected structure or process
Aspect: biological process

Genes whose perturbation gives this phenotype (2):
- eftud2 (elongation factor Tu GTP binding domain containing 2): (increased process quality) eftud2<fn10a/fn10a> (TL) ZDB-PUB-161203-16
- upf1 (UPF1 RNA helicase and ATPase): (increased process quality) TL + MO1-upf1 ZDB-PUB-161203-16

Phenotype: nuclear-transcribed mRNA catabolic process, nonsense-mediated decay
The nonsense-mediated decay pathway for nuclear-transcribed mRNAs degrades mRNAs in which an amino-acid codon has changed to a nonsense codon; this prevents the translation of such mRNAs into truncated, and potentially harmful, proteins.
Identifier: GO:0000184
Synonyms: mRNA breakdown, nonsense-mediated decay; mRNA catabolic process, nonsense-mediated; mRNA catabolism, nonsense-mediated; mRNA degradation, nonsense-mediated decay; nonsense-mediated mRNA decay; nuclear mRNA catabolic process, nonsense-mediated decay
Parent terms: is a nuclear-transcribed mRNA catabolic process
